Relations of Homo sapiens ENDOG in curated interaction databases, through Pathway Commons

ENDOG interacts with AIFM1 (IntAct/BioGRID) [PMID 16133872, 29568061, 34079125]; APOO (BioGRID) [PMID 32877691]; AURKB (BioGRID) [PMID 26186194]; BAG1 (BioGRID) [PMID 33961781]; BAG2 (BioGRID) [PMID 33961781]; BAG4 (IntAct/BioGRID) [PMID 28514442, 33961781]; BIRC2 (BioGRID) [PMID 25139236]; COX14 (IntAct/BioGRID) [PMID 29568061]; COX4I1 (IntAct/BioGRID) [PMID 29568061]; CPA4 (BioGRID) [PMID 26186194, 33961781]; CST5 (BioGRID) [PMID 33961781]; DIABLO (BioGRID) [PMID 32877691]; DKC1 (BioGRID) [PMID 26344197]; DNAJA1 (IntAct/BioGRID) [PMID 26186194, 28514442, 33957083, 33961781, 35271311]; DNAJA2 (BioGRID) [PMID 33957083, 33961781]; DNAJA4 (IntAct/BioGRID) [PMID 25036637, 33957083]; DNAJC7 (BioGRID) [PMID 33957083]; EFNA2 (BioGRID) [PMID 33961781]; EPHA7 (BioGRID) [PMID 33961781]; EPHA8 (IntAct/BioGRID) [PMID 28514442, 33961781]; EVL (IntAct/BioGRID) [PMID 28514442, 33961781]; FBXW7 (BioGRID) [PMID 33658012]; FEN1 (BioGRID) [PMID 16133872]; GRK6 (IntAct/BioGRID) [PMID 28514442, 33961781]; HSPA1A (BioGRID) [PMID 33961781].
ENDOG interacts with HSPA1B (BioGRID) [PMID 33961781]; HSPA2 (BioGRID) [PMID 33957083, 33961781]; HSPA4 (BioGRID) [PMID 16133872, 23764847]; HSPA7 (BioGRID) [PMID 33961781]; HSPA8 (IntAct/BioGRID) [PMID 28514442, 33961781]; HTRA2 (IntAct/BioGRID) [PMID 31617661]; IMMP1L (IntAct/BioGRID) [PMID 31617661]; ITLN1 (IntAct/BioGRID) [PMID 26186194, 28514442, 33961781]; ITLN2 (IntAct/BioGRID) [PMID 26186194, 28514442, 33961781]; KCTD12 (BioGRID) [PMID 33961781]; LACTB (IntAct/BioGRID) [PMID 31617661]; NFYC (IntAct/BioGRID) [PMID 28514442, 33961781]; NUBP1 (BioGRID) [PMID 33961781]; OMA1 (IntAct/BioGRID) [PMID 31617661]; PARL (IntAct/BioGRID) [PMID 31617661]; PARP1 (BioGRID) [PMID 35013556]; PCGF2 (IntAct/BioGRID) [PMID 28514442, 33961781]; PHB2 (BioGRID) [PMID 34079125]; PLGRKT (IntAct/BioGRID) [PMID 29568061]; PRKACG (IntAct/BioGRID) [PMID 28514442, 33961781]; PSME1 (BioGRID) [PMID 33961781]; PTCH1 (BioGRID) [PMID 26186194, 33961781]; SCO1 (IntAct/BioGRID) [PMID 29568061]; SFXN1 (IntAct/BioGRID) [PMID 29568061, 34079125]; SLC25A12 (BioGRID) [PMID 32877691].
ENDOG interacts with SLC25A51 (BioGRID) [PMID 32877691]; SLC31A1 (BioGRID) [PMID 33961781]; STUB1 (BioGRID) [PMID 23764847]; TNKS (IntAct/BioGRID) [PMID 35044719]; TOP3B (BioGRID) [PMID 35748872]; TPM1 (IntAct/BioGRID) [PMID 26186194, 28514442, 33961781]; TRIM67 (BioGRID) [PMID 36215168]; TUSC2 (BioGRID) [PMID 33961781]; YME1L1 (IntAct/BioGRID) [PMID 31617661]; ZNRD2 (IntAct/BioGRID) [PMID 28514442, 33961781].